GO term: regulation of centrosome cycle
Species: Macaca mulatta
Database: Gene Ontology annotations
Description: Any process that modulates the frequency, rate or extent of the centrosome cycle, the processes of centrosome duplication and separation.
Identifier: GO:0046605
Parent terms: is a regulation of cell cycle process; is a regulation of microtubule-based process; is a regulation of cellular component organization
Regulates: regulates centrosome cycle
Child terms with annotated genes: regulation of centrosome duplication (44); negative regulation of centrosome cycle (10)
Aspect: biological process
Evidence codes: IBA biological aspect of ancestor; IEA electronic annotation

Genes annotated directly (4):
- ATF5 (activating transcription factor 5): involved in, IEA
- MARK4 (microtubule affinity regulating kinase 4): involved in, IEA
- SAXO6 (stabilizer of axonemal microtubules 6): involved in, IBA
- WDR62 (WD repeat domain 62): involved in, IBA

Further genes annotated to more specific terms (43):
A0A5F8A4L4, ROCK2, CHMP2B, CHMP5, CPAP, POC1B, CCNF, PDCD6IP, VPS4B, KAT2A, F7DC82, PLK2, CDK5RAP2, TRIM37, A0A1D5QKR8, NAT10, CEP76, ALMS1, NUP62, FBXW5, CEP295, GEN1, CEP120, CENATAC, XRCC3,
LOC713490, CHMP4B, SPICE1, SASS6, TMEM67, C9H10orf90, SIRT1, NPM1, CCDC15, PKHD1, PPP1R35, A0A5F7ZSP5, KAT2B, CHORDC1, CHMP4C, CHMP2A, CEP131, STIL
